# GO0033194 response to hydroperoxide

Organism: Mus musculus
Source: miEAA, miRWalk GO mature

microRNAs (2):
mmu-miR-375-3p mmu-miR-425-5p
